Compound: PD232297
Species: Homo sapiens
Database: Probes & Drugs

Targets (6):
- KMT2A (lysine methyltransferase 2A): biochemical pActivity 4.4
- CYP1A2 (cytochrome P450 family 1 subfamily A member 2): biochemical pActivity 6.0
- MEN1 (menin 1): biochemical pActivity 4.4
- CYP3A4 (cytochrome P450 family 3 subfamily A member 4): biochemical pActivity 4.95
- ALDH1A1 (aldehyde dehydrogenase 1 family member A1): biochemical pActivity 4.75
- CYP2C9 (cytochrome P450 family 2 subfamily C member 9): biochemical pActivity 5.0
